Organism: Xenopus tropicalis
Source: Gene Ontology annotations
Aspect: biological process
Evidence codes: IBA biological aspect of ancestor; ISS sequence or structural similarity

Genes annotated directly (2):
- foxp2 (forkhead box P2): involved in, IBA
- foxf1 (forkhead box F1): acts upstream of or within, ISS

GO term: smooth muscle tissue development
The process whose specific outcome is the progression of smooth muscle over time, from its formation to the mature structure.
Identifier: GO:0048745
Parent terms: is a muscle tissue development
